# polytene chromosome band

Organism: Homo sapiens
Source: Harmonizome dataset COMPARTMENTS Text-mining Protein Localization Evidence Scores
Set type: cellular component
Association: protein-cellular component associations from automated text-mining of biomedical literature
Measurement: association by text-mining

A stretch of densely packed chromatin along the polytene chromosome, visible as a morphologically distinct band. (Gene Ontology, GO_0005704)

Genes (16):
XDH, SP140, KIFBP, UBE2G1, UBE2G2, RRM2, APRT, DDC, EDNRB, NOTCH1, UBE2H, CLEC3A, CLEC2B, CLEC10A, FSCN1, HSPA4
